Microcytic hypochromic anemia (disorder)
Homo sapiens, DisGeNET, all sources

UMLS: C0271901
Class: Disease or Syndrome

Score 0.3 or more (3):
- HBA2 (hemoglobin subunit alpha 2)
- TF (transferrin)
- IRX5 (iroquois homeobox 5)

Score 0.1 to 0.3 (11):
HBA1, TMPRSS6, ABCB7, ALAS2, ATRX, HBB, LPIN2, SHPK, TRNT1, DNAJC19, HBB-LCR

Score below 0.1, mostly text-mined (11):
SLC11A2, DMRT1, CHMP2B, ENTPD1, CP, EPAS1, EPO, PMCH, KLF1, STEAP3, IL4I1
